Organism: Homo sapiens
Source: Harmonizome dataset TISSUES Text-mining Tissue Protein Expression Evidence Scores
Set type: tissue
Association: protein-tissue associations from automated text-mining of biomedical literature
Measurement: association by text-mining

Genes (26):
PCSK2, SCG5, GNAZ, GCG, RAPGEF4, NNAT, NIT1, CDX2, PAX4, PAX6, PBX1, MNX1, STC1, IRS1, GLP1R, CHGA, SI, PRKDC, IRS2, INS, GIP, FOXM1, IAPP, STAT6, PPY,
PCSK1

Set: pancreatic alpha cell line
